GO term: negative regulation of kidney smooth muscle cell differentiation
Species: Sus scrofa
Database: Gene Ontology annotations
Description: Any process that stops, prevents or reduces the frequency, rate or extent of kidney smooth muscle cell differentiation.
Identifier: GO:2000357
Parent terms: is a negative regulation of smooth muscle cell differentiation; is a regulation of kidney smooth muscle cell differentiation
Regulates: negatively regulates kidney smooth muscle cell differentiation
Aspect: biological process
Evidence codes: IEA electronic annotation

Genes annotated directly (1):
- SHH (sonic hedgehog signaling molecule): involved in, IEA
